Disease: X-linked intellectual disability-psychosis-macroorchidism syndrome
Species: Homo sapiens
Database: Rat Genome Database disease ontology annotations
Description: A syndromic X-linked intellectual disability characterized by moderate intellectual deficit, manic-depressive psychosis, pyramidal signs and macroorchidism that has material basis in mutation in the MECP2 gene on chromosome Xq28.
Identifier: DOID:0060827
Synonyms: INTELLECTUAL DEVELOPMENTAL DISORDER, X-LINKED, SYNDROMIC 16; Lindsay-Burn syndrome; mental retardation with psychosis, pyramidal signs, and macroorchidism; MRX16; MRX79; MRXS13
Parent terms: is a syndromic X-linked intellectual disability; is a syndrome; is a psychotic disorder; is a Muscle Spasticity
Evidence codes: IAGP association of genotype and phenotype

Genes annotated directly (3):
- DDX3X (DEAD-box helicase 3 X-linked): IAGP from ClinVar PMID:22722829
- KDM5C (lysine demethylase 5C): IAGP from ClinVar; IAGP from ClinVar PMID:16541399; IAGP from ClinVar PMID:18414213; 2 more
- MECP2 (methyl-CpG binding protein 2): IAGP from ClinVar; IAGP from OMIM; IAGP from ClinVar PMID:10508514; 20 more
